# Acetate utilization

Organism: Rattus norvegicus
Source: PANTHER Pathway, Enrichment Map gene sets
Note: members projected from human orthologs

Genes (3):
- Acss1 (acyl-CoA synthetase short-chain family member 1)
- Acss2 (acyl-CoA synthetase short-chain family member 2)
- Acss3 (acyl-CoA synthetase short-chain family member 3)

Identifier: P02722
